Organism: Homo sapiens
Source: DisGeNET, all sources
Class: Neoplastic Process

Score 0.1 to 0.3 (1):
ERBB2

Score below 0.1, mostly text-mined (31):
- CD274 (CD274 molecule)
- KDR (kinase insert domain receptor)
- PAK1 (p21 (RAC1) activated kinase 1)
- PDCD1 (programmed cell death 1)
- TNS4 (tensin 4)
- BRAF (B-Raf proto-oncogene, serine/threonine kinase)
- CDK9 (cyclin dependent kinase 9)
- EGFR (epidermal growth factor receptor)
- GUCY2C (guanylate cyclase 2C)
- HSPA5 (heat shock protein family A (Hsp70) member 5)
- INS (insulin)
- INSR (insulin receptor)
- MLH1 (mutL homolog 1)
- MSH2 (mutS homolog 2)
- MT-CO2 (mitochondrially encoded cytochrome c oxidase II)
- NEU1 (neuraminidase 1)
- ABCB1 (ATP binding cassette subfamily B member 1)
- PLN (phospholamban)
- PTEN (phosphatase and tensin homolog)
- PTGS2 (prostaglandin-endoperoxide synthase 2)
- SOX9 (SRY-box transcription factor 9)
- TCF7L2 (transcription factor 7 like 2)
- TIMP3 (TIMP metallopeptidase inhibitor 3)
- TP53 (tumor protein p53)
- NEURL1 (neuralized E3 ubiquitin protein ligase 1)
- MVP (major vault protein)
- IKZF3 (IKAROS family zinc finger 3)
- SMUG1 (single-strand-selective monofunctional uracil-DNA glycosylase 1)
- HPGDS (hematopoietic prostaglandin D synthase)
- MTA3 (metastasis associated 1 family member 3)
- MTCO2P12 (MT-CO2 pseudogene 12)

Disease: Adenocarcinoma of the gastroesophageal junction
UMLS: C1332166
